# Malaria, Falciparum

Organism: Homo sapiens
Source: Harmonizome dataset GAD Gene-Disease Associations
Association: gene-disease associations curated from genetic association studies
Measurement: genetic association by data aggregation from genome-wide association and other genetic association studies

Genes (41):
G6PD TIRAP IRF1 CYP2C8 PECAM1 C6 CRP TLR2 TLR1 TLR4 RAD50 HLA-DRB1 IL17RE IL5 TLR9 ADCY9 TNF ICAM1 IL4 CD36 GSTP1 GSTM1 GSTT1 IL1A FCGR2A
CD40LG ABO HBB APOE IL10 LTA SPTB CR1 HLA-A IL4R HLA-B NOS2 GNAS LTB HBA1 GBP7
